Organism: Saccharomyces cerevisiae S288C
Source: Saccharomyces Genome Database phenotype annotations

Genes whose perturbation gives this phenotype (1):
- OXP1 (5-oxoprolinase): null, classical genetics PMID:20349993

Phenotype: chemical compound accumulation: increased (5-oxoproline)
Parent terms: is a chemical compound accumulation: increased
